# formaldehyde catabolic process

Organism: Candida tropicalis MYA-3404
Source: Gene Ontology annotations
Aspect: biological process
Evidence codes: IEA electronic annotation

The chemical reactions and pathways resulting in the breakdown of formaldehyde (methanal, H2C=O), the simplest aldehyde.

Genes annotated directly (1):
- CTRG_05888 (S-formylglutathione hydrolase): acts upstream of or within, IEA

Identifier: GO:0046294
Synonyms: formaldehyde breakdown; formaldehyde catabolism; formaldehyde degradation; methanal catabolic process; methanal catabolism
Parent terms: is a small molecule catabolic process; is a aldehyde catabolic process; is a formaldehyde metabolic process; is a cellular detoxification of aldehyde
